Organism: Homo sapiens
Source: ChEA3 tissue library, pancreas
Content: genes co-expressed with the factor in samples of this tissue

Co-expressed genes (300):
PKP3, NAPRT, EPN3, SACK1H, SCRIB, TJP3, CBLC, PRXL2B, ARHGAP27, ANKRD22, JUP, SLC52A3, RNPEPL1, FBXO46, ABHD17C, IL17RE, DTX2, C6orf132, B3GNT3, AOC1, LAD1, SLC16A5, SAMD10, GIPC1, CAPN15,
ELMO3, TRIM15, MST1R, PNPLA2, MGLL, CEP170B, SLC45A3, DGAT1, SLC2A4RG, SIRT7, DNM2, RNF39, LGALS3BP, GALE, ERBB2, BRAT1, GALNT6, APOL1, SCAF1, CTDSP1, EFHD2, MVP, SACK1E, ABHD16B, TEDC1,
PLCB3, SLC29A2, MROH6, SYMPK, MISP, ARHGEF16, SPDEF, ALDH3B1, ZNF865, EPN1, SRMS, PTK6, CORO2A, SSH3, TRIM31, REXO1, GRK2, WDR90, LRRC45, DUS1L, INF2, UNC93B1, SH2D3A, TNK2, SH3RF2,
LINC03040, DVL1, PLEKHA7, CREB3L1, SERINC2, MAP1S, IQANK1, MAP3K11, FBXL6, CDC42EP1, RASSF7, PML, ADAM8, ZBTB7A, RNF31, RAPGEFL1, FUT3, ESRP2, LRFN4, ITPK1, ATP2C2, CNKSR1, AMN, RPS6KA4, CPTP,
LSR, PNKD, CAPN10, RASAL1, CAPN5, ASL, MYH14, TRAF4, PLEK2, SLC9A1, MUC1, LIPE, TRABD, MARK2, SHARPIN, TONSL, LIME1, SRC, HSH2D, CRYBG2, MT-ND4, ANXA11, IRF7, CARD10, PLPP2,
SLC12A9, SPIRE2, VILL, DOK7, ADAP1, CAPN1, RP11-927P21.4, BCAS1, TRIM11, KCNN4, EVPL, LMF2, KCNK6, RARG, ZGPAT, PPP1R37, SLC67A1, RAB40C, SFTA2, KCNE3, LY6E, PLXNB2, ZNF574, ATP13A2, HELZ2,
NUP62, ST14, S100P, HSF1, ERN2, HGS, TTC7A, BRF1, CDC42BPG, GJB4, THEM6, ADCK5, MED24, EFNB1, INTS1, TRMT61A, TMPRSS4, ZDHHC8, LGALS4, TRIM47, GFUS, SLC35C1, CYBA, TST, POLRMT,
UNC13D, GET4, CCDC61, SYNGR2, CAPG, LPCAT4, POLM, PWWP2B, OGFR, EPS8L3, PCYT2, MED25, ADAM15, ALDH16A1, PGAP3, PFKL, ABHD11, C1orf159, TBC1D10B, CCHCR1, NIBAN2, TBL3, TRIOBP, STYK1, TRAPPC14,
FA2H, FAAP100, SLC37A1, S100A16, SIGIRR, PRR15, DMWD, SF3A2, MED15, MNMIP1, SFN, DDX51, LRRC14, VPS37B, STXBP2, TRIP10, EPB41L1, TNRC18, PRSS22, TMCO4, FZR1, LFNG, NFKB2, ZNF213, ANKRD9,
PRR12, FASTK, NCLN, TRPM4, DGKQ, NDOR1, NR1I2, EPS8L2, ATG2A, ST6GALNAC1, PAQR4, TMUB2, CDHR5, RARA, ATP13A1, RP4-583P15.15, LGALS9, SLC8B1, SDR16C5, CUEDC1, CNPPD1, TMUB1, TSC22D4, SHROOM1, DHX34,
ZNF707, CNOT12, KMT2B, ESRRA, ABTB1, CEACAM5, EPHA1, ANKRD11, GSDMB, NCAPH2, PLEKHN1, KLHL17, CLIC3, VSIG2, TKFC, TMC6, DHX58, PAK4, ZNF205, TRMT2A, CTBP1, PPP1R13L, E4F1, ZNF598, NCOR2,
TSPAN15, AKAP1, NOC4L, RFX1, AC093838.4, BCAR1, MT-CO1, CLDN23, LRCH4, MLPH, SIX5, RUSC1, PACS2, SLX1A, BTBD2, SBNO2, SAMD1, TMEM139, ZNF579, PRSS8, RRAS, BOP1, SLC10A3, INAVA, BPIFB1

Transcription factor: FOXQ1 (forkhead box Q1)
